Gene list: FMOD
Species: Homo sapiens
Database: Harmonizome dataset Pathway Commons Protein-Protein Interactions
Description: fibromodulin. Fibromodulin belongs to the family of small interstitial proteoglycans. The encoded protein possesses a central region containing leucine-rich repeats with 4 keratan sulfate chains, flanked by terminal domains containing disulphide bonds. Owing to the interaction with type I and type II collagen fibrils and in vitro inhibition of fibrillogenesis, the encoded protein may play a role in the assembly of extracellular matrix. It may also regulate TGF-beta activities by sequestering TGF-beta into the extracellular matrix. Sequence variations in this gene may be associated with the pathogenesis of high myopia. Alternative splicing results in multiple transcript variants. [provided by RefSeq, Jun 2013] (NCBI Entrez Gene Database, 2331)
Link: http://www.ncbi.nlm.nih.gov/gene/2331
Set type: interacting protein
Association: protein-protein associations from low-throughput or high-throughput protein-protein interaction data
Measurement: association by data aggregation

Genes (26):
CUL3 B3GNT4 ZBTB32 CHST2 B4GALT5 B3GNT3 ST3GAL3 B4GALT6 ST3GAL2 CHST6 TGFB3 CHST1 B3GNT2 B4GALT2 B4GALT3 BTBD1 ST3GAL4 TGFB2 B4GALT1 B3GNT7 B3GNT1 B4GALT4 ST3GAL6 ST3GAL1 TGFB1
CHST5
